# Hypercalcemia

Organism: Homo sapiens
Source: Harmonizome dataset DISEASES Text-mining Gene-Disease Association Evidence Scores 2025
Set type: disease
Association: gene-disease associations from automated text-mining of biomedical literature
Measurement: association by text-mining

Genes (754):
PTH, PTHLH, CASR, CYP24A1, FGF23, TNFSF11, CYP27B1, MYOM2, ALB, MEN1, AP2S1, CDC73, PTH1R, BGLAP, TNFRSF11B, GC, KL, SLC34A1, B2M, SLC34A3, SDC1, CYP2R1, GNA11, ACP5, SOST,
GCM2, ACE, IL6, TRPV5, FDPS, CD38, RUNX2, AVP, ALPL, REN, TRPV6, SPP1, GAST, DKK1, POMC, CRP, TNF, TGFB1, MGP, INS, AQP2, CTSK, CYP27A1, PHEX, IGF1,
LOC102723407, CD4, AHSG, IL1B, NCAM1, PRL, EPO, TP53, S100G, ESR1, SLAMF7, IL1A, CCND1, ATP12A, ATP4A, IBSP, SP7, IFNG, KCNJ1, CDKN1B, CD8A, CHGA, AKT1, IL2, IL11,
RET, GPT, BMP2, CLDN16, SST, CTNNB1, NFATC1, CD19, MYC, FGF7, MTOR, CSF3, HBZ, SCT, GALNT3, EMP1, FGF5, PTPRC, FGF3, DMP1, FGF6, FGF16, FGF18, FGF17, FGF22,
GGPS1, FGF20, SPINK1, BCL2, SLC12A1, FGF4, FGF8, VIP, FGF9, FGF10, FGFR3, LRP2, TNFRSF11A, SLC20A2, IL10, DNAH8, GCG, NSD2, SYP, CD79A, CD5, PIK3CA, ENPP1, CLDN14, ELN,
AGT, ENO2, NFKB1, CXCR4, CD274, LRP5, KLK3, CD34, CSF1, MEPE, CALCR, MME, KIT, PTH2R, SLC34A2, GAPDH, CYP3A4, CDKN2C, AVPR2, CXCL8, PIK3CG, PIK3CB, PIK3CD, PAX5, CLDN19,
CCL3, CXCL12, CD7, FGFR1, ACTB, EGFR, ADH1A, SRC, IFNA1, MAFB, IL17A, CEACAM5, ERBB2, TG, PPY, FOS, IRF4, STC1, MMP9, PRSS1, MAF, MSX2, TENT5C, TNFRSF8, CUBN,
CTLA4, PXDN, PXDNL, CASP3, CAMP, EGF, BAZ1B, CYP19A1, ALPP, PRKACG, APOM, PRKACB, MAPK3, WNK4, ALPG, SLC12A3, CSF2, STAT3, F2, TNFRSF17, PRKACA, CDKN2A, TRPM6, IL4, COL1A2,
BRAF, IL3, CRBN, F3, CTRC, FGF2, IFNA2, AFP, JUN, ALPI, CALB1, TGFA, IFNA5, IFNA17, CCL2, FN1, IFNA7, IFNA16, IFNA14, IFNA10, IFNA6, NRAS, IFNA8, IFNA13, IFNA21,
CFTR, GNAQ, IFNA4, GPRC5D, CD2, KRAS, SMARCA4, CKS1B, ALK, VCAM1, EDN1, CDH1, FAM20C, PGR, GPT2, DIS3, COL1A1, SPARC, DCSTAMP, CKM, PTEN, CKMT2, GHRH, CKMT1B, CKB,
SEPTIN4, ADH4, SFRP4, HIF1A, ASPG, GNAS, MB, BMP7, PPIG, FOXP3, CALM3, ITGAM, CREB1, CD28, GTF2I, CSH1, CYP11A1, CD44, ARRB2, KRT7, CLCN5, HDAC9, PTH2, LEP, TRAF6,
CSH2, PDCD1, NPPA, BCL2L1, CCK, BCL6, CALML5, TNFSF13B, CALML3, DNTT, CDKN1A, CALML4, CALML6, ANXA5, UMOD, ICAM1, IKZF3, IHH, MUC1, IGFBP3, ARRB1, PHOSPHO1, KDR, CSF1R, SLC20A1,
NPPB, CD80, PPARG, CRH, EZH2, GPRC6A, STC2, XPO1, FGFR4, SMAD3, FCRL5, FRZB, MCL1, KCNA3, NF1, SMARCB1, CCN2, DHCR7, LRP6, SLC9A3, PIK3C3, CLDN2, SLAMF1, MMP2, PTGS2,
CLCNKB, PIK3C2A, GATA3, BMP4, BAX, OXA1L, RHOA, HGF, ABL1, CD40, CCND3, GTF2IRD1, TLR4, BSND, GNRH1, GRHPR, NKX2-1, CD33, AGXT, NFKBIA, TAC1, CD86, MPO, PRUNE2, FCGR3A,
TRPM7, SLC8A1, IL15, CALCA, ATP6V1B1, CD22, CACNA2D1, TPO, HLA-G, PECAM1, CASP9, IKZF1, TCIRG1, ANXA2, MMP13, AR, PARP1, IL18, CLCN7, JAG1, CST3, LIMK1, FCGR3B, CD27, SFRP2,
GZMB, TRH, ATP2B1, IL7, CASP8, BTK, ADH1B, FGF13, OCRL, WNK1, CACNA1C, WT1, PDIA3, JAK2, FKBP10, PRSS58, CA2, CD68, KCNH2, PAX8, JUND, ACE2, HAMP, IGF2, FUT4,
IL5, SOX9, CYCS, GSK3B, WNT3A, CDX2, CDK4, XBP1, CDKN2B, ADIPOQ, CCNL2, WNT5A, KRT20, HSP90AA1, AIRE, TSHR, ADCK1, GRP, CR2, BRCA1, FKBP6, EGR1, SNAI1, CPA1, TRPV4,
PRDM1, HSP90AB1, TGFBR2, SMAD2, ANKH, SLC5A2, XPR1, NR3C2, LCN2, LOX, NOTCH1, CDH2, CDKN3, ATM, PNLIP, RXRA, CEP70, HOGA1, TRAF3, HLA-DRB1, NTRK1, OSCAR, APOE, STIM1, CD99,
SMAD4, MET, LTA, LGALS3, TLR2, FZD9, HRH2, SDF4, BIRC5, CHSY3, BMP6, MYH14, TRPC3, PRKAR1A, IL13, TNFSF10, ANPEP, DKK4, NOG, IKBKG, IGF1R, GTF2IRD2, GHRL, VWF, TTR,
FLT3, FOLH1, PDGFRB, CCL5, PLPPR4, KNG1, KITLG, FGFR2, NGF, GH2, ADM, IGLL5, TBL2, MMP1, CDH11, CTRL, GJA1, STAT1, HNF4A, TCF3, KRT5, CACNB2, GH1, HMGCR, EP300,
MDM2, H3C12, BRCA2, TRPC1, NOS3, H3-3B, NT5E, CCND2, ATP6V0A4, STK39, TAGLN, PCNA, SLC2A1, CEL, FLT1, ORAI1, RARA, OSTM1, CDK6, WNT10B, IL6R, HDAC6, KLRK1, CD40LG, ARG1,
CD99L2, CD200, KRT19, IFNB1, LCK, GAS6, MAP2K1, CXCL10, NPY, CDH17, TFRC, TBX1, TGFBR1, GTF2IRD2B, TRPC6, REL, SERPINH1, IAPP, PSMB5, TNFRSF9, RHO, SPN, RELB, TNFRSF1A, H3-4,
CXCL1, EIF2AK3, KHDRBS3, POSTN, H3-5, IL2RA, H3C13, PRTN3, SAG, OXT, FASLG, AREG, SP1, SPI1, CA9, GGCX, MAPK8, SERPINE1, TCHP, TNFRSF13B, ITGB7, ENG, ATP6V0D2, PDGFRA, IKBKB,
CD1A, FURIN, RELA, DPP4, STX16, SLC4A1, KCNQ1, CD52, PRF1, BCL2L11, ETS1, TRPV1, SIRT1, GNA12, SCN5A, WNT1, HNF1B, GLI2, HP, HRAS, TGFB2, CAV1, INSR, CDK2, SDHC,
CD163, CD1D, NTS, SGK1, MYD88, SSTR2, AXL, CTSB, CTSS, LDLR, ADAM17, LGR4, TNFRSF25, NR3C1, TSC2, CCR1, ADRB2, THBS1, CD9, DEFB4A, ABCC6, SDHB, S100A6, FLNA, ADA,
SCNN1G, CHUK, GPX3, DICER1, OCSTAMP, CD1E, KCNJ2, SEMA4D, PDCD1LG2, ANXA8, AQP3, ZFX, CCNA1, CD81, VTN, CCR5, ENTPD2, CD1B, CNNM2, ITGA4, THPO, HMOX1, SELE, XDH, CP,
CALR, MSTN, NFE2L2, KLHL3, RYR1, ITGB3, CRTAP, HDAC4, AP2A1, ITPR1, AIP, AXIN1, NR0B2, LEF1, HAVCR1, CD1C, CCR2, AURKA, CLIP2, UCHL1, IDO1, LAG3, SMARCA2, FGF1, CENPV,
ITGAX, GDNF, THBD, FGF19, CLDN10, RYR2, ITPR3, OGA, MAPK14, BCR, CALB2, SULT1A3, SOX2, SHH, RTP2, CD247, SCTR, EPAS1, TIGAR, TREX2, HSPA4, EFNB2, ITGB1, DKK2, ATP2B2,
GDF2, UCMA, HPGD, TIMP1, CTRB1, PLAU, NR1I2, ATP2B4, MAP3K1, AVPR1A, GLP1R, KCNE5, CD47, CTRB2, ARID1A, TMPRSS2, NFKB2, CCNA2, HIC1, LIF, GPX2, CCL4, BCL7B, BECN1, TIGIT,
CYP17A1, SULT1A4, HPRT1, GLI1, CD276, TERT, RAMP1, IFITM5, SMAD9, OPRM1, JAK1, BMP1, TCF4, NR4A2, NOTCH2, STX1A, PLG, MAPK11, DCN, MED4, SEMA3A, ADAM10, NKX3-1, TNFRSF10A, NCOA1,
ACAN, WNK3, GDF15, GSR
